# Tho complex (THO-C)

Organism: Drosophila melanogaster
Source: FlyBase gene groups

Members (5):
tho2, thoc6, thoc5, Hpr1, thoc7

Identifier: FBgg0000601
Parent terms: subgroup of Transcription elongation factor complexes (TEFC)
